# calcium-dependent protein binding

Organism: Candida albicans SC5314
Source: Gene Ontology annotations
Aspect: molecular function
Evidence codes: ISS sequence or structural similarity

Binding to a protein or protein complex in the presence of calcium.

Genes annotated directly (1):
- CMD1 (calmodulin): enables, ISS PMID:1937040

Identifier: GO:0048306
Parent terms: is a protein binding
